chronic lymphocytic leukemia/small lymphocytic lymphoma
Homo sapiens, Rat Genome Database disease ontology annotations

A chronic lymphocytic leukemia that is characterized by the presence of immature lymphocytes in the blood and bone marrow and/or in the lymph nodes.

Identifier: DOID:6354
Synonyms: B-cell lymphocytic leukemia/small lymphocytic lymphoma; CLL/SLL
Parent terms: is a chronic lymphocytic leukemia
Evidence codes: IAGP association of genotype and phenotype

Genes annotated directly (61):
- IFT54 (intraflagellar transport 54): IAGP from ClinVar PMID:25741868
- AP5Z1 (adaptor related protein complex 5 subunit zeta 1): IAGP from ClinVar PMID:25741868
- MAP3K7 (mitogen-activated protein kinase kinase kinase 7): IAGP from ClinVar; IAGP from ClinVar PMID:28492532
- WASHC5 (WASH complex subunit 5): IAGP from ClinVar PMID:25741868
- SEC63 (SEC63 protein translocation regulator): IAGP from ClinVar PMID:25741868
- GRIK2 (glutamate ionotropic receptor kainate type subunit 2): IAGP from ClinVar PMID:25741868
- SMARCAL1 (SNF2 related chromatin remodeling annealing helicase 1): IAGP from ClinVar PMID:25741868
- RAB3GAP2 (RAB3 GTPase activating non-catalytic protein subunit 2): IAGP from ClinVar; IAGP from ClinVar PMID:25741868
- RECQL4 (RecQ like helicase 4): IAGP from ClinVar PMID:17576681
- HADHB (hydroxyacyl-CoA dehydrogenase trifunctional multienzyme complex subunit beta): IAGP from ClinVar; IAGP from ClinVar PMID:25741868
- DBH (dopamine beta-hydroxylase): IAGP from ClinVar PMID:25741868
- CARD9 (caspase recruitment domain family member 9): IAGP from ClinVar PMID:25741868
- P3H1 (prolyl 3-hydroxylase 1): IAGP from ClinVar PMID:25741868
- CEP63 (centrosomal protein 63): IAGP from ClinVar PMID:18414213
- VPS13B (vacuolar protein sorting 13 homolog B): IAGP from ClinVar PMID:19006247; IAGP from ClinVar PMID:28492532
- ITSN2 (intersectin 2): IAGP from ClinVar; IAGP from ClinVar PMID:28492532
- MAP3K6 (mitogen-activated protein kinase kinase kinase 6): IAGP from ClinVar PMID:25741868
- AARS2 (alanyl-tRNA synthetase 2, mitochondrial): IAGP from ClinVar PMID:28492532
- COG2 (component of oligomeric golgi complex 2): IAGP from ClinVar PMID:25741868
- PUM1 (pumilio RNA binding family member 1): IAGP from ClinVar PMID:25741868
- VPS13A (vacuolar protein sorting 13 homolog A): IAGP from ClinVar; IAGP from ClinVar PMID:28492532
- ACOT9 (acyl-CoA thioesterase 9): IAGP from ClinVar PMID:25741868
- DNAJB11 (DnaJ heat shock protein family (Hsp40) member B11): IAGP from ClinVar PMID:25741868
- CLCN2 (chloride voltage-gated channel 2): IAGP from ClinVar PMID:25741868
- CCM2 (CCM2 scaffold protein): IAGP from ClinVar PMID:25741868
- PIGA (phosphatidylinositol glycan anchor biosynthesis class A): IAGP from ClinVar PMID:10087994
- TCOF1 (treacle ribosome biogenesis factor 1): IAGP from ClinVar; IAGP from ClinVar PMID:25741868
- DLD (dihydrolipoamide dehydrogenase): IAGP from ClinVar PMID:25741868
- DBT (dihydrolipoamide branched chain transacylase E2): IAGP from ClinVar PMID:25741868
- NUP205 (nucleoporin 205): IAGP from ClinVar PMID:25741868
- DNASE1L3 (deoxyribonuclease 1L3): IAGP from ClinVar PMID:25741868
- RIPOR2 (RHO family interacting cell polarization regulator 2): IAGP from ClinVar PMID:25741868
- MRPL3 (mitochondrial ribosomal protein L3): IAGP from ClinVar PMID:25741868
- PDHA1 (pyruvate dehydrogenase E1 subunit alpha 1): IAGP from ClinVar PMID:25741868
- CPLANE1 (ciliogenesis and planar polarity effector complex subunit 1): IAGP from ClinVar PMID:25741868
- GRIA3 (glutamate ionotropic receptor AMPA type subunit 3): IAGP from ClinVar PMID:25741868
- SLC39A7 (solute carrier family 39 member 7): IAGP from ClinVar PMID:25741868
- UCHL1 (ubiquitin C-terminal hydrolase L1): IAGP from ClinVar PMID:25741868
- MEGF10 (multiple EGF like domains 10): IAGP from ClinVar PMID:24033266
- NAA50 (N-alpha-acetyltransferase 50, NatE catalytic subunit): IAGP from ClinVar PMID:25741868
- ABCA1 (ATP binding cassette subfamily A member 1): IAGP from ClinVar PMID:20093111
- XRCC4 (X-ray repair cross complementing 4): IAGP from ClinVar PMID:28492532
- TRAPPC9 (trafficking protein particle complex subunit 9): IAGP from ClinVar PMID:25741868
- PEX1 (peroxisomal biogenesis factor 1): IAGP from ClinVar PMID:25741868
- AMPD2 (adenosine monophosphate deaminase 2): IAGP from ClinVar; IAGP from ClinVar PMID:25741868
- EXO1 (exonuclease 1): IAGP from ClinVar PMID:28492532
- EOGT (EGF domain specific O-linked N-acetylglucosamine transferase): IAGP from ClinVar; IAGP from ClinVar PMID:25741868
- CRB2 (crumbs cell polarity complex component 2): IAGP from ClinVar PMID:25741868
- RASA2 (RAS p21 protein activator 2): IAGP from ClinVar PMID:25741868
- GARS1 (glycyl-tRNA synthetase 1): IAGP from ClinVar PMID:26467025
- CNTNAP2 (contactin associated protein 2): IAGP from ClinVar PMID:18414213
- LYST (lysosomal trafficking regulator): IAGP from ClinVar PMID:24033266
- KANK1 (KN motif and ankyrin repeat domains 1): IAGP from ClinVar PMID:25741868
- RARS2 (arginyl-tRNA synthetase 2, mitochondrial): IAGP from ClinVar PMID:25741868
- DOCK8 (dedicator of cytokinesis 8): IAGP from ClinVar; IAGP from ClinVar PMID:28492532
- DNAJC13 (DnaJ heat shock protein family (Hsp40) member C13): IAGP from ClinVar; IAGP from ClinVar PMID:25741868
- EHMT1 (euchromatic histone lysine methyltransferase 1): IAGP from ClinVar PMID:28492532
- WDR36 (WD repeat domain 36): IAGP from ClinVar PMID:25741868; IAGP from ClinVar PMID:28492532
- PGM2 (phosphoglucomutase 2): IAGP from ClinVar PMID:25741868
- SP110 (SP110 nuclear body protein): IAGP from ClinVar PMID:25741868
- NSUN2 (NOP2/Sun RNA methyltransferase 2): IAGP from ClinVar PMID:17576681

Genes annotated directly: IAGP from ClinVar (570):
BIRC6 IGF2R CHD7 TBXAS1 ULK4 PTAFR BTN3A2 USP24 SMU1 PHF3 FBXO44 GSTCD ZRANB3 POLM FAM135A SNX4 CTBP1 MAD2L1BP PAPOLG BDP1 DROSHA LINC02145 ZNF292 SLAMF6 COL19A1
RHOH ZYG11B ORC1 HLA-DRB1 PASK C3orf49 MAGI2 TRMT10A LINC00886 VPS28 RHOC RBM6 HERC5 AKAP7 CDHR4 CDKAL1 FSAF1 TMEM214 ARID1B CRCP PSMB2 SPIN2B FNTA ART3 CSMD1
SESTD1 B4GALT7 CASD1 FBXO5 LINC00309 TBPL1 ENY2 NOD1 HS1BP3 TBC1D32 PNMA2 MR1 PIM1 AGFG1 DCHS2 ANXA4 DGKD MTMR12 STAG3L5P-PVRIG2P-PILRB UFL1 SPEN SENP2 KCTD18 PUSL1 FAM156A
HLA-DQA2 CD2AP IRF1 CDC42EP3 FAM228B CA13 LRBA SLC22A15 SYK MBOAT1 NADK AKIRIN2 SKIC3 SLC22A23 EML6 ATAD3B USF3 GABBR1 PIWIL2 RNF207 BTN3A1 COPG2 PHF8 UXS1 MAPK14
YPEL5 EHBP1 BIN3 MUC17 ABCC10 HPCAL1 TERF1 HBS1L UBA7 RBM28 BANK1 MYLK4 APC NPL SYTL5 PPIL3 SLC38A9 WWP1 SLC2A8 UBXN2B ACP6 SLC2A5 ZNF572 CNTRL ALK
PCM1 RNF123 DAGLB PAPPA2 TARBP1 TASOR VPS52 TEX10 GUK1 TMCO6 SNAPIN GPR155 LEPR BRPF1 PRG4 ARPC1B HLA-DQB1 TAB3 NUP153 SYNE1 GRIK3 CCT6A PARP14 COL5A2 EXOSC10
MRNIP NCOA2 DOP1A HLA-DRB5 WDR27 CLHC1 LINC01565 DECR1 TMCC1 SQSTM1 MICU3 SNAPC4 BNIPL EML4 CEP43 TATDN3 LRP1B TBP MUC20 ARAP2 HHLA2 NAAA KBTBD2 ANKRD36 FGD5-AS1
ACO1 AKT3 TLN1 DENND4B PSMA2 PLEKHM3 SSB TMEM87B LOC100652758 DNAH11 NMD3 HLA-DQA1 ITGB1BP1 FLOT1 SLC25A25 ZNF783 SLC23A1 TEKT2 CUL4B SFPQ HNRNPA2B1 RGS14 FER1L5 NCOA1 FBXL6
PBRM1 EXOSC7 DCTN6 IRAK2 LINC03042 YTHDC2 RAP1GDS1 IKBKE HCN3 STK40 SREK1 SNRPG ACTR8 MAN2A1 MIB2 FAM229B UBR5 PKD1L1 TFB2M EFR3A HLA-B FCRL1 YTHDF3 ADD1 PLXND1
SLC10A3 PHF10 SCML4 LRPAP1 MROH5 ANKAR IQCC CASZ1 DDX4 BLTP1 RSPH10B CCDC141 HMGCR GON4L PPP1R8 CLCA1 NEIL2 MACF1 ZDHHC11 ANKS1A DYNC1LI1 TRIM23 TTN BZW2 RRP15
C1orf162 CYFIP2 LAMTOR4 TTC13 PDCD10 USP20 TKT CARD11 NPHP1 KANSL3 SEC31A ZNF141 ARHGEF33 AK9 ZNF789 NKX2-5 PPP1R21 GAB3 CDC14B TBC1D9 SELE DCBLD1 ARHGEF19 ADAMTS4 COXFA4
ARMCX4 FOXN2 LRRFIP2 MAP3K4 COPS9 ANXA6 ZNF705G NUCLEOLIN RTCA GEN1 PPP2R5D RC3H1 SDF4 SERINC5 WNT9A ILKAP TMEM154 NUP210 CEMIP2 CRTC2 SLC27A4 RGS12 HLA-F-AS1 ABO CRYZ
MDM4 NOL7 PABPC4 VAV3-AS1 CALU MIIP THADA NSMAF ATG9B DELE1 INTS7 GSDMD VIPR1 IMMT FZD3 NOL6 PPARGC1B MRPS15 ERCC8 CYRIA TAP1 ATIC ELAVL2 TIA1 IDH3G
RXRB HSD17B4 TUBE1 STK11IP PPP2R3A BAZ1B PLXNA3 CAPG KYAT3 POT1 TRIM33 ZFP57 HSF1 TTLL4 SP100 STK36 ZNF148 ASAP1 MOCS1 INSIG1 SLC71A2 ADCY3 NSD2 CTSK TRIM61
MARCHF7 VWC2L ZFYVE9 DDX31 POLA1 GRB10 CIP2A TNPO1 TYW1B INTS1 LVRN CITED2 SLC25A46 SWT1 SRP72 SUB1 ATP13A3 VPS54 IL3RA SLU7 ANKS6 DNAH6 MATN1 IL12RB2 CPVL
E2F3 DUSP11 CETN3 PDE4DIP FAM184A KATNA1 HIPK2 GPLD1 RIMOC1 TENM1 CCNH SLC36A1 CROCC TTBK1 EVC C1orf159 LSM8 CDK5RAP2 UNC80 CLEC5A LINC02981 OSBPL3 PLAGL1 POU4F2 MAD2L1
LCN8 FBXL18 BAZ2B PRRC2C SETD9 MRTO4 COX19 UBAP2 MARCHF6 ACSL3 PDS5A HELQ FAHD2B UBR4 PER2 NSD3 SEMA6A CAPZA2 SETX PDLIM5 MTERF1 SH3TC1 KCTD16 KIF21B NUP133
TRIP12 CAMK2D CWC22 CAST RAI2 ARNT BCOR ARFGEF1 FRG1 TRRAP CARMIL1 SLC4A5 TAS1R3 SETD2 USP19 G3BP2 SUMF1 MTFR1 DDOST TMEM244 PTCD3 BRWD3 RBPJ ADAM19 LMLN
TEC EZR NBPF10 PRR3 ZNF621 AUP1 NUP210L GFRA2 TMEM269 SLC35B3 CNN3 MGAT4B ASB14 FCRL5 WDR54 ABHD10 MPHOSPH10 OBSCN EPS15 GFI1 IFI16 LYAR GPM6A ZNF76 USP34
SLC25A40 GRID2IP ACTL6A CD8A COMMD2 PPM1B DR1 ANKMY1 AFG2A MAGED2 PVT1 FHDC1 DMXL1 CFHR4 VRK2 TNFRSF10B ARID4B L3MBTL3 HYMAI OGFRL1 TAP2 BRD2 KIFC2 MON1A DYSF
DYNC1I2 GOLGA4 TMEM156 SEMA3C SPC25 HSP90AB1 CWC27 UTP23 TMEM182 NRCAM SNRNP48 LRRFIP1 CCDC51 TSEN15 SSX3 FBXO8 INPP1 ELP3 SEC61G SUGT1P4-STRA6LP-CCDC180 TPR FMO5 AAMP PAX5 STAP1
VWA5B1 DCAF16 ZNF692 UTP11 PIKFYVE IRF5 FASTKD2 FAM91A1 SND1 DNTTIP2 BTN3A3 TSLIG2 PAIP2B LMBRD1 ABHD18 CHM WDR1 LSG1 LNPEP DDX1 ACAD9 KCNH7 NBPF3 DGKI RCOR3
C6orf62 ZDHHC21 PTK2B GOLIM4 SLC66A1 LPL TMEM44 STAG3 FASTKD4 DFFA NEMP2 LRP8 GARS1-DT MORC1 HLA-A JAK2 WASL LRCH3 CSDE1 KIF3A
